GO term: spindle midzone assembly
Species: Macaca mulatta
Database: Gene Ontology annotations
Description: The cell cycle process in which aggregation, arrangement and bonding together of a set of components to form the spindle midzone. The spindle midzone is the area in the center of the spindle where the spindle microtubules from opposite poles overlap.
Identifier: GO:0051255
Synonyms: spindle midzone biogenesis; spindle midzone biosynthesis; spindle midzone formation
Parent terms: is a microtubule-based process; is a cell cycle process; is a cellular component assembly; part of spindle assembly
Child terms with annotated genes: mitotic spindle midzone assembly (6); meiotic spindle midzone assembly (1)
Aspect: biological process
Evidence codes: IEA electronic annotation

Genes annotated directly (2):
- CCDC69 (coiled-coil domain containing 69): involved in, IEA
- LZTS2 (leucine zipper tumor suppressor 2): involved in, IEA

Further genes annotated to more specific terms (7):
- AURKB (aurora kinase B)
- INCENP (inner centromere protein)
- KIF23 (kinesin family member 23)
- KIF4A (kinesin family member 4A)
- KIF4B (kinesin family member 4B)
- PRC1 (protein regulator of cytokinesis 1)
- RACGAP1 (Rac GTPase activating protein 1)
